Gene list: Rickets
Species: Homo sapiens
Database: Enrichr library Rare Diseases AutoRIF Gene Lists
Set type: genes associated with a disease
Resource: https://amp.pharm.mssm.edu/geneshot/

Genes (119):
ACE AFP AGA AHSG ALPL ANG BAD BCR BMP7 BOLL C2 C3 C5 CA2 CAD CASR CAST CD34 CD4 CFP CLC CLCN5 COL1A1 CRAT CRP
CTNS CTSK CYP19A1 CYP24A1 CYP27A1 CYP27B1 CYP2R1 CYP3A4 CYP3A5 DBP DKK1 DMP1 DSPP EGFR EGR1 ENPP1 FAH FAM20C FGF19 FGF2 FGF23 FGF7 FGFR1 FGFR2 FGFR3
FOS FRY FURIN GALNT3 GLA GNAS GNPTAB HP HPR HRAS IBSP IGFBP3 ITCH KIT KL KY LDLR LUM MAK MAL MEPE MGP MSC NRAS OCRL
OLAH OSCAR PALM PAM PHEX PHOSPHO1 PIP PKD2 POLE POMC PTH PTH1R PTHLH PTS REN RHO RUNX2 S100G SFRP4 SLC17A2 SLC20A2 SLC2A2 SLC34A1 SLC34A2 SLC34A3
SMAD2 SOST SOX2 SPARC SPP1 SPR SRC SRI TF TG TNF TNFRSF11A TNFRSF11B TNFSF11 TRPV5 TRPV6 TYR VDR VIT
